GO term: dTMP biosynthetic process
Species: Candida albicans SC5314
Database: Gene Ontology annotations
Description: The chemical reactions and pathways resulting in the formation of dTMP, deoxyribosylthymine monophosphate (2'-deoxyribosylthymine 5'-phosphate).
Identifier: GO:0006231
Synonyms: dTMP anabolism; dTMP biosynthesis; dTMP formation; dTMP synthesis
Parent terms: is a pyrimidine deoxyribonucleoside monophosphate biosynthetic process; is a pyrimidine deoxyribonucleotide biosynthetic process; is a dTMP metabolic process
Aspect: biological process
Evidence codes: IBA biological aspect of ancestor

Genes annotated directly (2):
- CAALFM_C114310WA (deoxycytidine monophosphate deaminase): involved in, IBA
- CDC21 (thymidylate synthase): involved in, IBA
